Phenotype: increased aspartic acid level
Species: Mus musculus
Database: Mouse Genome Informatics, Mammalian Phenotype annotations of single-gene genotypes
Description: increase in the amount of aspartic acid (2-aminobutanedioic acid) or its anion form, aspartate
Identifier: MP:0030742
Synonyms: increased aspartate level
Parent terms: is a increased amino acid level; is a abnormal aspartic acid level

Genes whose perturbation gives this phenotype (2):
- Aspa (aspartoacylase): Aspa<tm1Mata>/Aspa<tm1Mata> PMID:14572139
- Ddo (D-aspartate oxidase): Ddo<tm1Snyd>/Ddo<tm1Snyd> PMID:16525061; Ddo<tm1Rdl>/Ddo<tm1Rdl> PMID:16516413
